Organism: Homo sapiens
Source: MSigDB 2026.2.Hs, Human Phenotype Ontology

Members (18):
ABCA12, ADA2, ALOX12B, ALOXE3, ASPRV1, CYP4F22, DONSON, FBN1, LIPN, LMNA, NIPAL4, PSMB8, SDR9C7, SLC29A3, SMAD4, SULT2B1, TGM1, ZMPSTE24

Gene list: HP_STIFF_SKIN
Stiff skin. An induration (hardening) of the skin []
Exact source: HP:0030053
